Transcription factor: ZNF169 (zinc finger protein 169)
Species: Homo sapiens
Database: ChEA3, ARCHS4 co-expression library
Content: the 300 genes whose expression follows the factor's most closely across public RNA-seq samples

Co-expressed genes (300):
MAGEA7P, TUBBP8, AQP7P3, CRIP1, RABAC1, SERPINA13P, CLUHP4, RPL23AP31, HMGA1P7, TRIM53BP, OR51A6P, TSLIG3C, CA5A, ZBTB8B, SKOR1, FAM221A, KCNK18, ZNF793, TCF23, ZNF713, ZNF556, NUGGC, NPFFR1, TLCD2, CICP27,
HCAR1, TRIM73, AP4S1, GTF2IRD2, C5AR2, TMEM266, MORN3, OR2T1, NMNAT1, POM121L8P, MPV17L, TMEM105, PKD1L2, PLA2G2C, ACBD7, OR7D2, KIR3DX1, AKNAD1, OLA1P3, PSPN, ZNF665, ZBTB8A, ZNF554, MOGAT3, ZNF774,
DLEU1, ZNF506, TMEM213, GEMIN6, IZUMO2, USHBP1, ZNF716, ATP1A4, BCAS4, FBXO48, ZNF674, KIF6, MRPS17P1, RPS6KA5, SLC35E3, STK31, ADGRD2, ZNF490, LRRC57, MCF2L2, SH2D3A, ZNF850, CATSPERG, ZNF891, ZNF383,
KCTD19, ZBTB3, OPA3, XKR5, PRR19, CLN3, LRRC74B, SPIRE2, ZNF101, SCLY, ZNF785, CCDC122, GABPB2, RILPL1, HINFP, PCDHB1, TCEANC2, SIDT1, SLC26A8, DELEC1, ZDHHC24, ZNF70, HERC2P8, P2RX5-TAX1BP3, HERC2P5,
PPP5D1P, TERB1, ELOCP33, PCDHA4, IDO2, TMEM192, RBM22P2, PGBD4, FOXL2NB, PCDHGA6, PLA2G4C, RASGRP3, F2RL3, MED28P1, TRIM72, BNIP3P28, PDE4C, ZDHHC15, DAND5, HELB, XPNPEP3, ZNF382, FAAP24, CFAP74, SLC9A4,
ZNF8, MKRN9P, FAM153CP, RHBG, BCL2L15, ZNF639, CCNB3P1, PDCD6IPP2, MANSC1, TSPAN10, RPS6P20, LRRC36, CNR2, RAD51D, ZNF431, DMC1, GTF2IP7, SPACA6, ZNF829, DAPK2, SLC25A16, SLC25A45, CEACAM22P, ZNF320, ZNF99,
DDX50P1, CCL16, STMND1, XKR9, PDZD7, WTIP, ARPIN, MTO1, MTND4P30, FAM227A, ZNF726, TAF8, PXMP4, LINC02210, ZBTB25, METTL21A, ANKS4B, CYB5R5, STPG1, ASPA, POLN, LHFPL5, ZNF843, ZNF385C, RDH13,
KCNG4, ZNF26, ZNF396, PAAF1, WFDC1, MTFMT, TOGARAM2, DHODH, GANAB, ZC3H12D, BPIFC, AGO3, ABHD1, SLC36A2, NMTRS-TGA3-1, IGHD1-1, IGHD1-14, IGHD1-20, IGHD1-26, IGHD1-7, IGHD1OR15-1A, IGHD1OR15-1B, IGHD2-21, IGHD4-11, IGHD4-17,
IGHD4-23, IGHD4-4, IGHD4OR15-4A, IGHD4OR15-4B, IGHD5-12, IGHD5-18, IGHD5-24, IGHD5-5, IGHD5OR15-5A, IGHD5OR15-5B, IGHD6-13, IGHD6-19, IGHD6-25, IGHD6-6, IGHD7-27, IGHVIII-22-2, TRBD1, TRDD1, TRDD2, TRDD3, TRIM60P10Y, SLC24A4, ELOCP4, LYPD5, GK5,
SCIMP, HDLBP, IGKV1OR2-3, TMEM116, ZNF321P, IGHD3OR15-3A, IGHD3OR15-3B, TSPY21P, PCDHA9, MSH5, ELOCP13, CNKSR3, SPATA6L, KRTAP5-14P, PTGES3L, OPRD1, CABP4, GFOD2, SPRYD4, HYKK, YWHAEP2, BNIP3P37, MTND3P3, ZNF969P, VENTXP4,
SLC14A2, SLFN12L, CA5B, AMD1P4, CYSLTR1, TEX35, NFE2L1, ZNF557, TSPY16P, BCL2L14, SLC27A5, PDE11A, TBXA2R, AP1S3, HTN1, MPLKIP, MAS1, ACOT11, PCDHGA8, DISP2, LRTOMT, U2AF2, IGHD2OR15-2A, IGHD2OR15-2B, ETFBKMT,
FAM228B, MED15P9, LRRD1, CELP, POM121L1P, CYP27C1, FER1L5, ELOCP9, HYPK, FAM90A12, TYW5, GLB1L3, NCMAP, SEC61A1, CDY8P, TMEM212, CFAP221, C2CD3, TFAP4, APH1A, INO80C, ATXN7L3, SLC52A1, RAD23B, CATSPER2
